# basophil differentiation (GO:0030221)

Organism: Homo sapiens
Source: miEAA, GO Annotations indirect mature

microRNAs (23):
hsa-miR-1233-3p, hsa-miR-561-5p, hsa-miR-320d, hsa-miR-577, hsa-miR-320c, hsa-miR-8485, hsa-miR-1225-3p, hsa-miR-3922-5p, hsa-miR-342-3p, hsa-miR-4719, hsa-miR-3121-3p, hsa-miR-340-3p, hsa-miR-377-3p, hsa-miR-4429, hsa-miR-6827-3p, hsa-miR-320a-3p, hsa-miR-223-3p, hsa-miR-6895-3p, hsa-miR-335-5p, hsa-miR-9-5p, hsa-miR-320b, hsa-miR-4780, hsa-miR-6807-5p
